Gene set: znf16
Species: Homo sapiens
Database: Harmonizome dataset GeneRIF Biological Term Annotations
Description: zinc finger protein 16. The protein encoded by this gene contains multiple tandem zinc finger motifs. The encoded protein is involved in the differentiation of erythroid and megakaryocytic cells. This gene is located in a cluster of related genes on chromosome 8 encoding zinc finger proteins. Alternative splicing results in multiple transcript variants. [provided by RefSeq, Sep 2012] (NCBI Entrez Gene Database, 7564)
Set type: biological term
Association: gene-biological term associations from literature-supported statements describing functions of genes
Measurement: association by literature curation

Genes (2):
ZNF16 KIT
